# dorsal peduncular cortex, intermediate part

Organism: Mus musculus
Source: Enrichr library Allen Brain Atlas
Set type: genes expressed above or below the brain average in a brain structure
Resource: http://www.brain-map.org/

Up-regulated or higher (301):
Aamp, Abcb10, Acbd4, Adam10, Adamts18, Adgrf1, Prg3, Aipl1, AKR1C3, Aldh1b1, Ambp, Ankrd45, Aqp8, Arhgap25, Arid3b, Armc8, Arpc1a, Arx, Asf1a, Aspm, Atp1b4, Atrip, B3galt2, Bbs1, Bcorl1,
Bend5, Bmp3, Brd1, Bub1b, C12ORF50, C14ORF80, C17ORF74, C18ORF21, C1qtnf3, C20ORF194, C2ORF44, C8ORF58, Calhm4, Ccl5, Ccn2, Ccnd2, Ccnj, Cdc25c, Cdh11, Cdh13, Cdh2, Cdk13, Cdk4, Cdk5rap1, Cemip2,
Cfd, Chmp1b, Chrna2, Chst7, Clec4a2, Clhc1, Cnrip1, Col12a1, Col6a1, Cox15, Cox19, Cpsf1, Cst6, Cxadr, Cxcl12, Dapp1, Dcun1d5, Dcx, Dedd, Dek, Dennd1a, Dlgap5, Dlx2, Dnmt1, Dntt,
Doc2a, Drc4, Drd1, Dscaml1, Entpd8, Ephb6, Epn2, Eri1, Ern1, Ets2, Ezh2, Figla, Flna, Foxm1, Frmpd4, Fxyd5, Gadd45g, Gal3st2, Gata1, Gata2, Gjb4, Glra2, Gnb3, Gng12, Gnpda2,
Gpbp1l1, Gpr22, Gpr65, Gprc5a, Grem2, Grik3, Grk3, Grm3, Gtf2h3, Gtf3c1, Gtpbp4, Guf1, H2ac4, Hao2, Heatr1, Hes1, Hgs, Hivep1, Hs3st2, Hspa1l, Ifit1, Igsf21, Imp4, Ipo5, Itpk1,
Ivns1abp, Jup, Kcng2, Kcnj6, Kctd20, Khsrp, Klhl10, Klhl21, Kpna2, Kremen1, Krt15, Ldhc, Lgals12, Lins1, Lipt1, Lman2l, LOC100506944, LOC102288414, Mbip, Mcm3, Mcm6, Mcph1, Mecp2, Med10, Med11,
Mesp1, Mmp7, Morc4, Morn4, Mrgprd, Mtx2, Myl4, Nab1, Nags, Nasp, Ncapg2, Ndst3, Ndufc2, Nedd9, Nfe2l3, Nhp2, Nipal3, Nt5dc1, Ntaq1, Ntpcr, Nudt16, Ormdl1, Pamr1, Pcdha12, Pcna,
Pcsk5, Pde1a, Pdgfc, Pef1, Pfdn4, Phf13, Phf3, Pik3ip1, Piwil2, Pkp4, Plekha2, Ccn3, Pnrc1, Podnl1, Pold1, Pou3f4, Ppid, Prc1, Prickle1, Prnp, Psma8, Ptger3, Ptgs1, Ptpn1, Rab26,
Rack1, Rai14, Rarb, Rasal1, Rcvrn, Rhbdl3, Rims4, Rnasel, Rnf183, Rnf186, Rpp40, Rrm1, Rrm2, Rwdd2a, Rxrg, S1pr1, Sdk2, Sec24d, Sec61g, Sema4b, Sla, Septin2, Serpina12, Sgms1, Sgo2a,
Sh2d6, Sh3rf1, Shmt1, Sigirr, Six5, Slc15a4, Slc1a2, Slc25a13, Slc25a29, Slc25a34, Slc26a3, Slc30a10, Slc35f1, Slc49a4, Slc4a10, SLCO1A2, Smc6, Smyd3, Snca, Sox4, Sox5, Sp8, Ssbp3, Sstr4, St3gal1,
St6gal2, Stard5, Stox1, Stxbp2, Styxl2, Sulf2, Surf4, Tarbp2, Tbc1d8, Tbr1, Tbx2, Tcf3, Tex22, Tfpi2, Thbs4, Thra, Thsd7b, Tjap1, Tle4, Tm4sf20, Tmed1, Tmem131l, Tmem175, Tmem245, Tmem40,
Tmem63c, Tnfrsf13c, Tnfrsf19, Tollip, Top2a, Top2b, Tox, Trim21, Trim40, Trp53, Tulp3, Uap1, Ube2k, Usf1, Usp37, Vamp2, Vhl, Vps53, Wasf3, Wdr12, Wnt16, Xpc, Ypel1, Zfp661, Zfr,
ZNF839

Down-regulated or lower (300):
Optn Ppat Slc4a2 Fam76b Tm4sf4 Nfkbie Crot Pgd Stc1 Plg Mpp4 Slc16a6 Taf13 Zfhx4 Ccno Etfa C1ORF116 Dolk Adgrg3 Pnpla7 Mrps2 Zfp512 Prdm9 Acadvl Slc27a2
Igfals Diablo Uba3 Jund Spg7 Birc7 Angpt1 Galm Slc29a1 Yipf6 Acsbg1 C1ORF233 Vps18 Cenpw Mmaa Gck Ddx60 Cd40 Atg2a Vamp1 Erbb2 Nox3 Angpt2 Emilin2 Phospho2
Artn Hcn2 Krt34 Mrps18b Mtbp Slc38a1 Pfdn2 Gzmk Smc1b Ttll7 Nudt5 Lim2 C9ORF156 Slc3a1 Rbm11 Irx1 Gas2 Ubxn8 Hes7 Emb Gbp4 Itpkb Gal3st4 Rassf8 Prkca
Tbc1d25 Mepe Gpatch2 Rpp14 Rab4b Slc41a3 Izumo3 Sdr42e1 Hnf1b Ptprcap Plce1 Ube2f Ercc3 Adm Prlr Cldnd2 SERHL2 Ppp1r14d Sinhcaf Znhit6 Cfap57 Mrpl47 Lrrcc1 Ccdc127 Nup42
Ltbp3 Plcd1 Ubqlnl Il6st Pctp Ace Nlrp5 Chchd5 Pnpla3 Nagpa Fbln1 Hspb6 Wdr55 Rhcg Cep350 Sgo1 Aifm1 Zdhhc12 Stoml2 Commd5 Ugt2a2 Slc39a14 Cd36 Trim29 Ankrd29
Plscr3 E2f2 Il1r1 Spry1 Csrp3 Mme Dgcr2 Dlx5 Cd8b1 Tat Cytl1 C12ORF66 Ccdc63 Cdh22 Mpl Slc7a10 Scel Kank2 Btbd2 Dcun1d1 Tmigd1 Ppcs Inpp1 Rabl2 Mlxipl
Trappc3 Card9 Gjb6 Dpy19l2 Dok7 Gpld1 Snx9 Ndrg3 Kcne2 Lyrm1 Cited1 Gnat3 Ifng Afp Rcan3 Yars1 Tmem145 Adpgk Areg Frrs1 Tcerg1 Abcb4 As3mt Ccdc68 Marchf2
Apeh Pgap6 Vars2 Zfp608 Cavin1 M6pr Zfp609 Ampd2 UGT1A3 Arrdc1 Sack1h Mrgprf Rnase6 Gcgr Pigt Slco4a1 Samd15 Arhgap24 C4ORF19 Slc22a5 Acap1 Eml6 Agmat Csad Nrg3
Pparg Sigmar1 ZNF175 Slc6a9 Scfd2 Cyp26b1 Rps6ka6 Hgsnat Deptor Eda2r Lat Atp13a4 Fsd2 Dach1 Rabep2 Lrrc56 Mcf2 Notch4 Lias ZNF566 Reep4 Nudt12 Tarm1 Pole3 Ovch2
Dus1l Mid1ip1 Sox21 Map3k15 Slc34a2 Samm50 Has3 Scn9a Or52j3 Trim28 Impg1 Exosc4 Grhpr Rab9b Mcat Fzd9 Rnf115 Hdac10 Psmb3 Cyp39a1 Cckar Rhbdf2 Acer2 Cubn Septin6
Ints9 Txndc8 Lrp10 Dennd1b Klhl1 Gtf2a1l Atmin Bphl Pakap Fat1 Apoa4 Cysltr1 Parp16 Stoml3 Otud7b Tram1l1 Ccdc137 C10ORF11 Timm17b Fbxo30 Sntn Sdsl Asgr1 Adamts14 Map7d3
Poglut1 Ptgis Timm8a1 Zcwpw2 Golt1a Ephx3 Stard10 Hsd11b2 Ndufb3 Lepr Sh2b2 Meox1 Prmt7 C6ORF211 Lax1 Tmt1b C6ORF165 Aoah Raf1 Pklr Zdhhc20 Ttc34 TPD52L3 Slc52a2 Dnajc1
